Compound: FISETIN
Species: Homo sapiens
Database: DGIdb

Targets (13):
- ALOX12 (arachidonate 12-lipoxygenase, 12S type): DTC
- ALOX15 (arachidonate 15-lipoxygenase): DTC
- APEX1 (apurinic/apyrimidinic endodeoxyribonuclease 1): DTC
- CYP2C9 (cytochrome P450 family 2 subfamily C member 9): DTC
- CYP3A4 (cytochrome P450 family 3 subfamily A member 4): DTC
- HSD17B10 (hydroxysteroid 17-beta dehydrogenase 10): DTC
- KDM4E (lysine demethylase 4E): DTC
- MAPK1 (mitogen-activated protein kinase 1): DTC
- MAPT (microtubule associated protein tau): DTC
- POLK (DNA polymerase kappa): DTC
- RECQL (RecQ like helicase): DTC
- TOP1 (DNA topoisomerase I): DTC
- TOP2A (DNA topoisomerase II alpha): DTC
